Organism: Mus musculus
Source: miEAA, GO Annotations indirect mature

microRNAs (21):
- mmu-miR-10a-5p
- mmu-miR-10b-5p
- mmu-miR-129-5p
- mmu-miR-148a-3p
- mmu-miR-148b-3p
- mmu-miR-152-3p
- mmu-miR-1933-3p
- mmu-miR-1960
- mmu-miR-223-3p
- mmu-miR-301b-3p
- mmu-miR-3066-5p
- mmu-miR-3097-3p
- mmu-miR-329-3p
- mmu-miR-362-3p
- mmu-miR-434-3p
- mmu-miR-453
- mmu-miR-504-5p
- mmu-miR-686
- mmu-miR-717
- mmu-miR-7a-5p
- mmu-miR-7b-5p

microRNA set: cytolytic granule (GO:0044194)
